Organism: Schizosaccharomyces pombe
Source: Gene Ontology annotations
Aspect: cellular component
Evidence codes: IEA electronic annotation

Genes annotated directly (1):
- mst2: part of, IEA

Further genes annotated to more specific terms (6):
nto1, pdp3, eaf6, pdp2, pdp1, ptf2

GO term: H3 histone acetyltransferase complex
A multisubunit complex that catalyzes the acetylation of histone H3.
Identifier: GO:0070775
Synonyms: H3 HAT complex
Parent terms: is a histone acetyltransferase complex
Child terms with annotated genes: NuA3 histone acetyltransferase complex (5); histone H3-K14 acetyltransferase complex (4)
